Compounds and their targets, DGIdb
Organism: Homo sapiens
Each line gives the genes, then the name.

ROCK1 (TTD); ROCK2 (TTD) -> PMID28048944-Compound-7
ROCK1 (TdgClinicalTrial); ROCK2 (TdgClinicalTrial) -> INS117548
ROCK1 (inhibitor; ChEMBL); ROCK2 (inhibitor; ChEMBL) -> Y-39983
ROCK1 (inhibitor; ChEMBL); ROCK2 (inhibitor; ChEMBL) -> NETARSUDIL DIMESYLATE
ROCK1 (inhibitor; ChEMBL); ROCK2 (inhibitor; ChEMBL) -> RIPASUDIL HYDROCHLORIDE DIHYDRATE
ROCK1 (inhibitor; ChEMBL, GuideToPharmacology, TTD); ROCK2 (inhibitor; ChEMBL, GuideToPharmacology) -> SAR407899
ROCK1 (inhibitor; GuideToPharmacology); ROCK2 (inhibitor; GuideToPharmacology) -> ROCK INHIBITOR 3
ROCK1 (inhibitor; GuideToPharmacology); ROCK2 (inhibitor; GuideToPharmacology) -> COMPOUND 8 [PMID: 25898023]
ROCK1 (inhibitor; GuideToPharmacology, TTD); ROCK2 (inhibitor; GuideToPharmacology); SLC6A2 (TTD) -> NETARSUDIL
ROCK1 (inhibitor; GuideToPharmacology, TTD); ROCK2 (inhibitor; GuideToPharmacology, TTD) -> GSK269962A
ROCK2 (TTD) -> Indazolyl-thiadiazolamine derivative 1
ROCK2 (TTD) -> Tricyclic compound 4
ROCK2 (TTD) -> Tricyclic compound 5
ROCK2 (TTD) -> Tricyclic compound 7
ROCK2 (TTD) -> PMID28048944-Compound-11
ROCK2 (TTD) -> Tricyclic compound 6
ROCK2 (inhibitor; ChEMBL); ROCK1 (inhibitor; ChEMBL) -> DE-104
ROCK2 (inhibitor; ChEMBL); ROCK1 (inhibitor; ChEMBL) -> AMA0076
ROCK2 (inhibitor; ChEMBL); ROCK1 (inhibitor; ChEMBL) -> BELUMOSUDIL MESYLATE
ROCK2 (inhibitor; ChEMBL, GuideToPharmacology); ROCK1 (inhibitor; ChEMBL, GuideToPharmacology); PRKACA (inhibitor; GuideToPharmacology) -> RIPASUDIL
ROCK2 (inhibitor; ChEMBL, GuideToPharmacology, TdgClinicalTrial); ROCK1 (inhibitor; ChEMBL, GuideToPharmacology, TdgClinicalTrial) -> VEROSUDIL
ROCK2 (inhibitor; GuideToPharmacology) -> ZELASUDIL
ROCK2 (inhibitor; GuideToPharmacology) -> SOVESUDIL
ROCK2 (inhibitor; GuideToPharmacology); AURKA (inhibitor; GuideToPharmacology) -> RHO KINASE INHIBITOR IV
ROCK2 (inhibitor; GuideToPharmacology); ROCK1 (inhibitor; GuideToPharmacology) -> HSD1590
ROR1 (TTD) -> ROR1 CAR-SPECIFIC AUTOLOGOUS T-LYMPHOCYTES
ROR1 (TTD) -> ROR1R-CAR-T Cell
ROR1 (inhibitor; ChEMBL, TTD) -> CIRMTUZUMAB
ROR2 (TTD) -> CCT301-59 (targeting ROR2)
ROR2 (TTD) -> CCT301-38 (targeting ROR2)
RORA (TTD) -> US9598431, 3
RORA (agonist; GuideToPharmacology) -> 7-HYDROXYCHOLESTEROL
RORA (agonist; GuideToPharmacology) -> CHOLESTEROL SULPHATE
RORA (agonist; GuideToPharmacology); NFE2L2 (DTC) -> CHOLESTEROL
RORA (agonist; GuideToPharmacology); RORB (agonist; GuideToPharmacology) -> CD2314
RORA (agonist; GuideToPharmacology); RORC (agonist; GuideToPharmacology) -> SR1001
RORB (TTD) -> US9598431, 1
RORB (TTD) -> US9598431, 2
RORB (TTD) -> US9598431, 5
RORB (inhibitor; GuideToPharmacology); ADRA2C (inhibitor; GuideToPharmacology) -> ALL-TRANS-4-OXO-RETINOIC ACID
